GO0008209 androgen metabolic process
Rattus norvegicus, miEAA, miRWalk GO mature

microRNAs (2):
rno-miR-124-3p rno-miR-18a-5p
